Lysophosphatidic Acid LPA3 Signalling
Homo sapiens, SMPDB, Enrichment Map gene sets

Identifier: SMP0063755

Genes (8):
ADCY1, AKT1, GNAS, GNB1, GNG2, ITPR1, LPAR3, PLCB1
